KRTAP9-2 (Homo sapiens): relations recorded in curated interaction databases

KRTAP9-2 interacts with ADAM12 (IntAct/BioGRID) [PMID 32296183]; ADAMTSL4 (IntAct/BioGRID) [PMID 25416956, 32296183]; AGXT (IntAct/BioGRID) [PMID 32296183]; ALS2 (IntAct) [PMID 32814053]; APP (IntAct) [PMID 32814053]; AQP1 (IntAct/BioGRID) [PMID 25416956]; ARFGAP1 (IntAct/BioGRID) [PMID 25416956]; ATG9A (IntAct/BioGRID) [PMID 32296183]; ATXN1 (IntAct) [PMID 32814053]; AXIN2 (IntAct/BioGRID) [PMID 32296183]; C22orf39 (IntAct/BioGRID) [PMID 32296183]; CARD10 (IntAct/BioGRID) [PMID 32296183]; CATSPER1 (IntAct/BioGRID) [PMID 25416956, 32296183]; CCDC28A (IntAct/BioGRID) [PMID 25416956]; CDC20 (IntAct/BioGRID) [PMID 17353931]; CERK (IntAct/BioGRID) [PMID 32296183]; CHRD (IntAct/BioGRID) [PMID 25416956]; CNNM3 (IntAct/BioGRID) [PMID 32296183]; COL8A1 (IntAct/BioGRID) [PMID 25416956]; CRCT1 (IntAct/BioGRID) [PMID 32296183]; CREB5 (IntAct/BioGRID) [PMID 25416956, 32296183]; CTRC (IntAct/BioGRID) [PMID 32296183]; CYP21A2 (IntAct/BioGRID) [PMID 32296183]; CYSRT1 (IntAct/BioGRID) [PMID 32296183]; DMRT3 (IntAct/BioGRID) [PMID 32296183].
KRTAP9-2 interacts with DOCK2 (IntAct/BioGRID) [PMID 25416956]; FAM76B (IntAct/BioGRID) [PMID 25416956, 32296183]; FBXO34 (IntAct/BioGRID) [PMID 32296183]; GATA1 (IntAct/BioGRID) [PMID 25416956]; GEMIN4 (IntAct/BioGRID) [PMID 32296183]; GLRX3 (IntAct/BioGRID) [PMID 25416956, 32296183]; GNE (IntAct/BioGRID) [PMID 25416956, 32296183]; GNG13 (IntAct/BioGRID) [PMID 32296183]; GUCD1 (IntAct/BioGRID) [PMID 32296183]; HAPLN2 (IntAct/BioGRID) [PMID 32296183]; HOXA1 (IntAct/BioGRID) [PMID 25416956, 32296183]; HTT (IntAct) [PMID 32814053]; ITGB4 (IntAct/BioGRID) [PMID 32296183]; JOSD1 (IntAct/BioGRID) [PMID 25416956, 32296183]; KLHL38 (IntAct/BioGRID) [PMID 32296183]; KRT31 (IntAct/BioGRID) [PMID 32296183]; KRTAP1-1 (IntAct/BioGRID) [PMID 32296183]; KRTAP1-3 (IntAct/BioGRID) [PMID 32296183]; KRTAP1-5 (IntAct/BioGRID) [PMID 32296183]; KRTAP10-1 (BioGRID) [PMID 25416956, 32296183]; KRTAP10-11 (IntAct/BioGRID) [PMID 25416956, 32296183]; KRTAP10-3 (BioGRID) [PMID 25416956]; KRTAP10-5 (IntAct/BioGRID) [PMID 25416956]; KRTAP10-7 (IntAct/BioGRID) [PMID 25416956, 32296183]; KRTAP10-8 (IntAct/BioGRID) [PMID 25416956, 32296183].
KRTAP9-2 interacts with KRTAP10-9 (IntAct/BioGRID) [PMID 25416956, 32296183]; KRTAP11-1 (IntAct/BioGRID) [PMID 32296183]; KRTAP12-1 (IntAct/BioGRID) [PMID 32296183]; KRTAP12-3 (IntAct/BioGRID) [PMID 32296183]; KRTAP13-1 (BioGRID) [PMID 32296183]; KRTAP13-2 (IntAct/BioGRID) [PMID 32296183]; KRTAP13-3 (IntAct/BioGRID) [PMID 32296183]; KRTAP15-1 (IntAct/BioGRID) [PMID 32296183]; KRTAP17-1 (IntAct/BioGRID) [PMID 32296183]; KRTAP19-7 (IntAct/BioGRID) [PMID 32296183]; KRTAP2-3 (BioGRID) [PMID 32296183]; KRTAP2-4 (IntAct/BioGRID) [PMID 32296183]; KRTAP26-1 (IntAct/BioGRID) [PMID 25416956, 32296183]; KRTAP3-2 (IntAct/BioGRID) [PMID 25416956]; KRTAP4-11 (IntAct/BioGRID) [PMID 32296183]; KRTAP4-12 (IntAct/BioGRID) [PMID 25416956, 32296183]; KRTAP4-2 (IntAct/BioGRID) [PMID 25416956, 32296183]; KRTAP4-4 (IntAct/BioGRID) [PMID 32296183]; KRTAP4-7 (IntAct/BioGRID) [PMID 25416956]; KRTAP5-11 (IntAct/BioGRID) [PMID 32296183]; KRTAP5-2 (IntAct/BioGRID) [PMID 32296183]; KRTAP5-3 (IntAct/BioGRID) [PMID 32296183]; KRTAP5-4 (IntAct/BioGRID) [PMID 32296183]; KRTAP5-6 (IntAct/BioGRID) [PMID 25416956, 32296183]; KRTAP5-7 (IntAct/BioGRID) [PMID 32296183].
KRTAP9-2 interacts with KRTAP5-9 (IntAct/BioGRID) [PMID 25416956, 32296183]; KRTAP9-3 (IntAct/BioGRID) [PMID 32296183]; KRTAP9-4 (IntAct/BioGRID) [PMID 25416956]; KRTAP9-8 (IntAct/BioGRID) [PMID 32296183]; LBX1 (IntAct/BioGRID) [PMID 32296183]; LCE1A (IntAct/BioGRID) [PMID 32296183]; LCE1B (IntAct/BioGRID) [PMID 25416956, 29892012, 32296183]; LCE1D (IntAct/BioGRID) [PMID 32296183]; LCE1E (IntAct/BioGRID) [PMID 32296183]; LCE1F (IntAct/BioGRID) [PMID 32296183]; LCE2A (IntAct/BioGRID) [PMID 25416956, 32296183]; LCE2B (IntAct/BioGRID) [PMID 32296183]; LCE2C (IntAct/BioGRID) [PMID 32296183]; LCE3A (IntAct/BioGRID) [PMID 32296183]; LCE3B (IntAct/BioGRID) [PMID 32296183]; LCE3C (IntAct/BioGRID) [PMID 32296183]; LCE3D (IntAct/BioGRID) [PMID 32296183]; LCE3E (IntAct/BioGRID) [PMID 25416956, 32296183]; LCE4A (IntAct/BioGRID) [PMID 25416956, 32296183]; LCE5A (IntAct/BioGRID) [PMID 32296183]; LELP1 (IntAct/BioGRID) [PMID 32296183]; LINGO1 (IntAct/BioGRID) [PMID 32296183]; LMNTD2 (IntAct/BioGRID) [PMID 32296183]; LNX1 (IntAct/BioGRID) [PMID 25416956]; LYVE1 (IntAct/BioGRID) [PMID 32296183].
KRTAP9-2 interacts with MAPKBP1 (IntAct/BioGRID) [PMID 25416956]; MCM2 (BioGRID) [PMID 25963833]; MEOX2 (IntAct/BioGRID) [PMID 25416956, 32296183]; MGAT5B (BioGRID) [PMID 32296183]; NBPF19 (BioGRID) [PMID 32296183]; NOTCH2NLA (IntAct/BioGRID) [PMID 25416956, 32296183]; NOTCH2NLC (IntAct) [PMID 32296183]; NR1D2 (IntAct/BioGRID) [PMID 32296183]; NR4A3 (IntAct/BioGRID) [PMID 32296183]; NTAQ1 (IntAct/BioGRID) [PMID 25416956, 32296183]; NUFIP2 (IntAct/BioGRID) [PMID 25416956, 32296183]; OPTN (IntAct) [PMID 32814053]; OTX1 (IntAct/BioGRID) [PMID 25416956, 32296183]; P2RY6 (IntAct/BioGRID) [PMID 32296183]; P3H3 (IntAct/BioGRID) [PMID 32296183]; PARK7 (IntAct) [PMID 32814053]; PDE9A (IntAct/BioGRID) [PMID 25416956]; PHLDA1 (BioGRID) [PMID 32296183]; PIGS (IntAct/BioGRID) [PMID 32296183]; PLLP (IntAct/BioGRID) [PMID 32296183]; PLSCR1 (IntAct/BioGRID) [PMID 25416956]; POTEB3 (IntAct/BioGRID) [PMID 32296183]; POU4F2 (IntAct/BioGRID) [PMID 32296183]; PRKAB2 (IntAct/BioGRID) [PMID 25416956, 32296183]; PRKAG1 (IntAct/BioGRID) [PMID 32296183].
KRTAP9-2 interacts with PRKN (IntAct) [PMID 32814053]; PSEN1 (IntAct) [PMID 32814053]; PTPMT1 (IntAct/BioGRID) [PMID 25416956, 32296183]; RCHY1 (IntAct/BioGRID) [PMID 25416956]; RNF31 (IntAct/BioGRID) [PMID 25416956, 29892012]; RNF8 (IntAct/BioGRID) [PMID 32296183]; SDC3 (BioGRID) [PMID 32296183]; SHFL (IntAct/BioGRID) [PMID 25416956, 32296183]; SLC13A5 (IntAct/BioGRID) [PMID 32296183]; SLC39A7 (IntAct/BioGRID) [PMID 32296183]; SMCP (IntAct/BioGRID) [PMID 25416956, 32296183]; SNCA (IntAct) [PMID 32814053]; SPATA3 (BioGRID) [PMID 32296183]; SPATA8 (IntAct/BioGRID) [PMID 25416956]; SPRY1 (IntAct/BioGRID) [PMID 32296183]; SPRY2 (IntAct/BioGRID) [PMID 25416956]; SUMO1P1 (IntAct/BioGRID) [PMID 25416956]; TARDBP (IntAct) [PMID 32814053]; TFAP2D (IntAct/BioGRID) [PMID 32296183]; TMEM190 (IntAct/BioGRID) [PMID 32296183]; TMSB10 (IntAct/BioGRID) [PMID 25416956]; TRIM54 (IntAct/BioGRID) [PMID 31391242]; TSPAN4 (IntAct/BioGRID) [PMID 32296183]; TYRO3 (IntAct/BioGRID) [PMID 32296183]; VAPB (IntAct) [PMID 32814053].
KRTAP9-2 interacts with VGLL3 (IntAct/BioGRID) [PMID 32296183]; ZDHHC1 (IntAct/BioGRID) [PMID 32296183]; ZDHHC17 (IntAct/BioGRID) [PMID 24705354]; ZNF20 (IntAct/BioGRID) [PMID 32296183]; ZNF575 (IntAct/BioGRID) [PMID 32296183]; ZNF696 (IntAct/BioGRID) [PMID 32296183].